Organism: Rattus norvegicus
Source: Gene Ontology annotations
Aspect: molecular function
Evidence codes: IBA biological aspect of ancestor; IEA electronic annotation; ISO sequence orthology

Genes annotated directly (4):
- Msh6 (mutS homolog 6): contributes to, IEA; ISO | enables, IEA
- Msh2 (mutS homolog 2): contributes to, IBA; ISO | enables, IEA
- Ercc6 (ERCC excision repair 6, chromatin remodeling factor): enables, IEA; ISO
- Rad51d (RAD51 paralog D): enables, IEA; ISO

Genes annotated directly: enables, IEA (13):
Dmc1 Mlh1 Mlh3 Msh3 Msh4 Msh5 Pms1 Pms2 Rad51 Rad51b Rad51c Xrcc2 Xrcc3

GO term: ATP-dependent DNA damage sensor activity
A molecule that recognises toxic DNA structures, and initiates a signaling response, driven by ATP hydrolysis.
Identifier: GO:0140664
Synonyms: ATP-dependent DNA damage sensing activity
Parent terms: is a ATP-dependent activity, acting on DNA; is a DNA damage sensor activity
